# MP_ABNORMAL_LEUKOCYTE_ADHESION

Organism: Mus musculus
Source: MSigDB 2026.2.Mm, Mammalian Phenotype Ontology

anomaly in the number of or process by which leukocytes adhere to the luminal aspects of high endothelial venules prior to transmigration out of the vessel

Members (54):
- Cxcl13 (C-X-C motif chemokine ligand 13)
- Itgam (integrin alpha M)
- Nos3 (nitric oxide synthase 3, endothelial cell)
- Selp (selectin, platelet)
- Ltb4r1 (leukotriene B4 receptor 1)
- Edil3 (EGF-like repeats and discoidin I-like domains 3)
- Arhgap25 (Rho GTPase activating protein 25)
- Galnt1 (polypeptide N-acetylgalactosaminyltransferase 1)
- Tmem102 (transmembrane protein 102)
- Itga4 (integrin alpha 4)
- Nfe2l2 (nuclear factor, erythroid derived 2, like 2)
- Ccr2 (C-C motif chemokine receptor 2)
- Chst4 (carbohydrate sulfotransferase 4)
- Gcnt1 (glucosaminyl (N-acetyl) transferase 1, core 2)
- Thbd (thrombomodulin)
- Cd40lg (CD40 ligand)
- Cttn (cortactin)
- Stk4 (serine/threonine kinase 4)
- F2rl1 (F2R like trypsin receptor 1)
- Sele (selectin, endothelial cell)
- Rock1 (Rho-associated coiled-coil containing protein kinase 1)
- Icam1 (intercellular adhesion molecule 1)
- F3 (coagulation factor III, tissue factor)
- Glg1 (golgi apparatus protein 1)
- Ccr5 (C-C motif chemokine receptor 5)
- B4gat1 (beta-1,4-glucuronyltransferase 1)
- Selplg (selectin, platelet (p-selectin) ligand)
- Adora2b (adenosine A2b receptor)
- Fyb1 (FYN binding protein 1)
- Itgb7 (integrin beta 7)
- Ninj1 (ninjurin 1)
- Sell (selectin, lymphocyte)
- Adam17 (a disintegrin and metallopeptidase domain 17)
- Tmem268 (transmembrane protein 268)
- St3gal4 (ST3 beta-galactoside alpha-2,3-sialyltransferase 4)
- Cd82 (CD82 antigen)
- Rab13 (RAB13, member RAS oncogene family)
- Aoc3 (amine oxidase, copper containing 3)
- St3gal6 (ST3 beta-galactoside alpha-2,3-sialyltransferase 6)
- Nos1 (nitric oxide synthase 1, neuronal)
- Itgal (integrin alpha L)
- Itgb2 (integrin beta 2)
- Fut4 (fucosyltransferase 4)
- Vim (vimentin)
- Capn1 (calpain 1)
- Fut7 (fucosyltransferase 7)
- Rap1a (Rap1a member of RAS oncogene family)
- Slc35c1 (solute carrier family 35, member C1)
- Fas (Fas cell surface death receptor)
- Bmal1 (basic helix-loop-helix ARNT like 1)
- Pilra (paired immunoglobin-like type 2 receptor alpha)
- Ccr1 (C-C motif chemokine receptor 1)
- Cd44 (CD44 antigen)
- Gnai2 (G protein subunit alpha i2)

Exact source: MP:0003628
